# tRNA-intron lyase activity

Organism: Sus scrofa
Source: Gene Ontology annotations
Aspect: molecular function
Evidence codes: IBA biological aspect of ancestor; IEA electronic annotation

Catalysis of the reaction: pretRNA = a 3'-half-tRNA molecule with a 5'-OH end + a 5'-half-tRNA molecule with a 2',3'-cyclic phosphate end + an intron with a 2',3'-cyclic phosphate and a 5'-hydroxyl terminus.

Genes annotated directly (2):
- TSEN2 (tRNA splicing endonuclease subunit 2): enables, IEA; IBA
- TSEN34 (tRNA splicing endonuclease subunit 34): enables, IEA

Identifier: GO:0000213
Synonyms: tRNA-intron endonuclease activity; tRNA-intron endoribonuclease activity
Parent terms: is a RNA endonuclease activity; is a tRNA-specific ribonuclease activity; is a phosphorus-oxygen lyase activity
